# butanone chemotaxis defective

Organism: Caenorhabditis elegans
Source: WormBase phenotype annotations

Failure to execute characteristic response to butanone compared to control. In C. elegans, animals move towards typically attractive concentrations of butanone.

Genes whose perturbation gives this phenotype (16):
- ctbp-1 (C-terminal-binding protein 1): (allele) WBPaper00062453
- daf-11 (Receptor-type guanylate cyclase daf-11;guanylate cyclase): (allele) WBPaper00029060
- daf-12 (Nuclear hormone receptor HR3;Nuclear hormone receptor family member daf-12): (allele) WBPaper00004310
- daf-16 (Forkhead box protein O): (allele) WBPaper00004310
- egl-32: (allele) WBPaper00004310
- egl-4 (cGMP-dependent protein kinase;cGMP-dependent protein kinase egl-4): (allele) WBPaper00004310
- inx-19 (Innexin-19): (allele) WBPaper00029404
- odr-1 (guanylate cyclase): (allele) WBPaper00001786
- odr-3 (Guanine nucleotide-binding protein alpha-17 subunit): (allele) WBPaper00001786
- odr-5: (allele) WBPaper00001786
- odr-6: (allele) WBPaper00001786
- olrn-1 (G_PROTEIN_RECEP_F1_2 domain-containing protein): (allele) WBPaper00029060
- R13H8.3 (ncRNA): (allele) WBPaper00004310
- R13H8.4 (ncRNA): (allele) WBPaper00004310
- R13H8.5 (ncRNA): (allele) WBPaper00004310
- R13H8.6: (allele) WBPaper00004310

Identifier: WBPhenotype:0001085
Parent terms: is a odorant positive chemotaxis defective; is a butanone chemotaxis variant
